Arpin
Mus musculus, miEAA, miRTarBase mature

microRNAs (2):
mmu-miR-3074-5p, mmu-miR-874-3p
